Organism: Drosophila melanogaster
Source: FlyEnrichr library GO Biological Process GeneRIF
Set type: genes linked to the term through PubMed papers that mention both

Genes (11):
- aurB (aurora B)
- aust (australin)
- Incenp (Inner centromere protein)
- mei-S332 (meiotic from via Salaria 332)
- ord (orientation disruptor)
- Sce (Sex combs extra)
- SMC1 (Structural maintenance of chromosomes 1)
- Sse (Separase)
- sunn (sisters unbound)
- wdb (widerborst)
- wrd (well-rounded)

Set: male meiosis sister chromatid cohesion (GO:0007065)
